CLRC complex
Candidozyma auris, Gene Ontology annotations

An cullin-dependent E3 ubiquitin ligase/histone H3-K9 methyltransferase complex essential for heterochromatin assembly by RNAi.

Identifier: GO:0043494
Synonyms: Clr4-Rik1-Cul4 complex; CLRC ubiquitin ligase complex; Rik1 E3 ubiquitin ligase complex; Rik1-E3 ubiquitin ligase complex
Parent terms: is a nuclear ubiquitin ligase complex; is a histone methyltransferase complex; is a Cul4-RING E3 ubiquitin ligase complex
Aspect: cellular component
Evidence codes: IEA electronic annotation

Genes annotated directly (1):
- B9J08_002369: part of, IEA
